microRNA set: GO0030308 negative regulation of cell growth
Species: Homo sapiens
Database: miEAA, miRWalk GO mature

microRNAs (210):
hsa-let-7a-5p, hsa-let-7b-5p, hsa-let-7c-5p, hsa-let-7e-5p, hsa-let-7f-5p, hsa-let-7g-5p, hsa-miR-1-3p, hsa-miR-100-5p, hsa-miR-101-3p, hsa-miR-103a-3p, hsa-miR-106a-5p, hsa-miR-106b-5p, hsa-miR-10a-5p, hsa-miR-10b-5p, hsa-miR-1180-3p, hsa-miR-122-5p, hsa-miR-1226-3p, hsa-miR-1229-3p, hsa-miR-124-3p, hsa-miR-125a-3p, hsa-miR-125a-5p, hsa-miR-125b-5p, hsa-miR-1260b, hsa-miR-127-3p, hsa-miR-128-3p,
hsa-miR-1285-3p, hsa-miR-129-5p, hsa-miR-1296-5p, hsa-miR-130a-3p, hsa-miR-130b-3p, hsa-miR-130b-5p, hsa-miR-132-3p, hsa-miR-136-5p, hsa-miR-138-5p, hsa-miR-140-5p, hsa-miR-141-3p, hsa-miR-142-3p, hsa-miR-143-3p, hsa-miR-145-5p, hsa-miR-146a-5p, hsa-miR-146b-5p, hsa-miR-148a-3p, hsa-miR-148b-3p, hsa-miR-149-5p, hsa-miR-150-5p, hsa-miR-151a-5p, hsa-miR-153-3p, hsa-miR-155-5p, hsa-miR-15a-5p, hsa-miR-15b-5p,
hsa-miR-16-5p, hsa-miR-17-5p, hsa-miR-181a-5p, hsa-miR-181b-5p, hsa-miR-181c-5p, hsa-miR-181d-5p, hsa-miR-182-5p, hsa-miR-183-5p, hsa-miR-186-5p, hsa-miR-18a-3p, hsa-miR-18a-5p, hsa-miR-190a-5p, hsa-miR-192-5p, hsa-miR-193b-3p, hsa-miR-195-5p, hsa-miR-196a-5p, hsa-miR-196b-5p, hsa-miR-197-3p, hsa-miR-199a-3p, hsa-miR-199a-5p, hsa-miR-19a-3p, hsa-miR-19b-3p, hsa-miR-200a-3p, hsa-miR-200b-3p, hsa-miR-200c-3p,
hsa-miR-204-5p, hsa-miR-208a-3p, hsa-miR-208b-3p, hsa-miR-20a-5p, hsa-miR-20b-5p, hsa-miR-21-5p, hsa-miR-210-3p, hsa-miR-212-3p, hsa-miR-214-3p, hsa-miR-215-5p, hsa-miR-216a-5p, hsa-miR-217-5p, hsa-miR-218-5p, hsa-miR-22-3p, hsa-miR-221-3p, hsa-miR-222-3p, hsa-miR-224-5p, hsa-miR-23b-3p, hsa-miR-24-2-5p, hsa-miR-24-3p, hsa-miR-25-3p, hsa-miR-26a-5p, hsa-miR-26b-5p, hsa-miR-27a-3p, hsa-miR-27b-3p,
hsa-miR-28-5p, hsa-miR-296-3p, hsa-miR-296-5p, hsa-miR-298, hsa-miR-299-5p, hsa-miR-29a-3p, hsa-miR-29b-3p, hsa-miR-29c-3p, hsa-miR-301a-3p, hsa-miR-302a-3p, hsa-miR-302c-3p, hsa-miR-30a-5p, hsa-miR-30b-5p, hsa-miR-30c-2-3p, hsa-miR-30c-5p, hsa-miR-30d-5p, hsa-miR-30e-3p, hsa-miR-31-3p, hsa-miR-31-5p, hsa-miR-3177-3p, hsa-miR-32-5p, hsa-miR-320a-3p, hsa-miR-324-3p, hsa-miR-324-5p, hsa-miR-326,
hsa-miR-328-3p, hsa-miR-330-3p, hsa-miR-330-5p, hsa-miR-331-3p, hsa-miR-335-5p, hsa-miR-338-3p, hsa-miR-339-5p, hsa-miR-33a-5p, hsa-miR-340-3p, hsa-miR-340-5p, hsa-miR-342-5p, hsa-miR-345-5p, hsa-miR-34a-5p, hsa-miR-34b-3p, hsa-miR-34b-5p, hsa-miR-34c-5p, hsa-miR-361-5p, hsa-miR-363-3p, hsa-miR-365a-3p, hsa-miR-372-3p, hsa-miR-375-3p, hsa-miR-378a-3p, hsa-miR-378a-5p, hsa-miR-380-5p, hsa-miR-421,
hsa-miR-423-3p, hsa-miR-423-5p, hsa-miR-424-5p, hsa-miR-425-3p, hsa-miR-429, hsa-miR-449a, hsa-miR-449b-5p, hsa-miR-451a, hsa-miR-454-3p, hsa-miR-455-3p, hsa-miR-483-3p, hsa-miR-484, hsa-miR-485-5p, hsa-miR-503-5p, hsa-miR-504-5p, hsa-miR-505-3p, hsa-miR-505-5p, hsa-miR-515-3p, hsa-miR-519a-3p, hsa-miR-519b-3p, hsa-miR-519c-3p, hsa-miR-519d-3p, hsa-miR-519e-3p, hsa-miR-520a-3p, hsa-miR-520b-3p,
hsa-miR-520h, hsa-miR-572, hsa-miR-605-5p, hsa-miR-608, hsa-miR-612, hsa-miR-615-3p, hsa-miR-622, hsa-miR-629-3p, hsa-miR-629-5p, hsa-miR-630, hsa-miR-633, hsa-miR-639, hsa-miR-652-3p, hsa-miR-654-3p, hsa-miR-657, hsa-miR-662, hsa-miR-671-5p, hsa-miR-675-5p, hsa-miR-7-5p, hsa-miR-744-5p, hsa-miR-765, hsa-miR-766-3p, hsa-miR-877-3p, hsa-miR-877-5p, hsa-miR-9-5p,
hsa-miR-92a-3p, hsa-miR-92b-3p, hsa-miR-93-3p, hsa-miR-93-5p, hsa-miR-940, hsa-miR-941, hsa-miR-942-5p, hsa-miR-96-5p, hsa-miR-98-5p, hsa-miR-99a-5p
